Phenotype: Abnormal eye contact
Species: Homo sapiens
Database: Human Phenotype Ontology gene annotations
Description: Any abnormality of eye contact behavior. We define eye contact as a form of nonverbal communication between two individuals who are facing each other in which an individual directs the eyes towards the eyes or face of the other individual. Eye contact occurs frequently and voluntarily during face-to-face verbal communication. The duration and frequency of eye contact that is interpreted to be appropriate may follow social and situational norms.
Identifier: HP:0034435
Parent terms: is a Abnormal nonverbal communicative behavior
Child terms with annotated genes: Reduced eye contact (133)

Genes with this phenotype in their diseases (1):
- ITPR1 (inositol 1,4,5-trisphosphate receptor type 1): spinocerebellar ataxia type 29 (OMIM:117360, 2/2)

Further genes annotated to more specific terms (133):
- ADAM22 (ADAM metallopeptidase domain 22)
- ADCY5 (adenylate cyclase 5)
- ADNP (activity dependent neuroprotector homeobox)
- ADSL (adenylosuccinate lyase)
- AFG2A (AAA ATPase AFG2A)
- AGTPBP1 (ATP/GTP binding carboxypeptidase 1)
- ALG13 (ALG13 UDP-N-acetylglucosaminyltransferase subunit)
- ALG2 (ALG2 alpha-1,3/1,6-mannosyltransferase)
- AP3B2 (adaptor related protein complex 3 subunit beta 2)
- ARFGEF2 (ARF guanine nucleotide exchange factor 2)
- ARX (aristaless related homeobox)
- ATP1A2 (ATPase Na+/K+ transporting subunit alpha 2)
- ATXN7L3 (ataxin 7 like 3)
- BAIAP2 (BAR/IMD domain containing adaptor protein 2)
- CACNA2D2 (calcium voltage-gated channel auxiliary subunit alpha2delta 2)
- CAMK2B (calcium/calmodulin dependent protein kinase II beta)
- CDKL5 (cyclin dependent kinase like 5)
- CLP1 (cleavage factor polyribonucleotide kinase subunit 1)
- CNTNAP1 (contactin associated protein 1)
- CNTNAP2 (contactin associated protein 2)
- COX10 (cytochrome c oxidase assembly factor heme A:farnesyltransferase COX10)
- CUX2 (cut like homeobox 2)
- DEAF1 (DEAF1 transcription factor)
- DHDDS (dehydrodolichyl diphosphate synthase subunit)
- DLK1 (delta like non-canonical Notch ligand 1)
- DOCK7 (dedicator of cytokinesis 7)
- DOLK (dolichol kinase)
- FH (fumarate hydratase)
- FLCN (folliculin)
- FMR1 (fragile X messenger ribonucleoprotein 1)
- FOXG1 (forkhead box G1)
- FOXRED1 (FAD dependent oxidoreductase domain containing 1)
- FRMPD4 (FERM and PDZ domain containing 4)
- GABBR2 (gamma-aminobutyric acid type B receptor subunit 2)
- GABRA2 (gamma-aminobutyric acid type A receptor subunit alpha2)
- GALNT2 (polypeptide N-acetylgalactosaminyltransferase 2)
- GFM1 (G elongation factor mitochondrial 1)
- GFM2 (GTP dependent ribosome recycling factor mitochondrial GFM2)
- GLS (glutaminase)
- GNB5 (G protein subunit beta 5)
- GPHN (gephyrin)
- GRIA3 (glutamate ionotropic receptor AMPA type subunit 3)
- GRIN1 (glutamate ionotropic receptor NMDA type subunit 1)
- GRIN2B (glutamate ionotropic receptor NMDA type subunit 2B)
- GUF1 (GTP binding elongation factor GUF1)
- IKZF2 (IKAROS family zinc finger 2)
- INPP4A (inositol polyphosphate-4-phosphatase type I A)
- IREB2 (iron responsive element binding protein 2)
- JKAMP (JNK1/MAPK8 associated membrane protein)
- KCNT1 (potassium sodium-activated channel subfamily T member 1)
- LGI1 (leucine rich glioma inactivated 1)
- MBD5 (methyl-CpG binding domain protein 5)
- MDH2 (malate dehydrogenase 2)
- MECP2 (methyl-CpG binding protein 2)
- MED16 (mediator complex subunit 16)
- MEF2C (myocyte enhancer factor 2C)
- MEG3 (maternally expressed 3)
- MICOS13 (mitochondrial contact site and cristae organizing system subunit 13)
- MMADHC (metabolism of cobalamin associated D)
- MT-ND1 (mitochondrially encoded NADH dehydrogenase 1)
- MT-ND2 (mitochondrially encoded NADH dehydrogenase 2)
- MT-ND3 (mitochondrially encoded NADH dehydrogenase 3)
- MYT1L (myelin transcription factor 1 like)
- NALCN (sodium leak channel, non-selective)
- NAV3 (neuron navigator 3)
- NDE1 (nudE neurodevelopment protein 1)
- NDUFA1 (NADH:ubiquinone oxidoreductase subunit A1)
- NDUFA11 (NADH:ubiquinone oxidoreductase subunit A11)
- NDUFA13 (NADH:ubiquinone oxidoreductase subunit A13)
- NDUFA6 (NADH:ubiquinone oxidoreductase subunit A6)
- NDUFA9 (NADH:ubiquinone oxidoreductase subunit A9)
- NDUFAF1 (NADH:ubiquinone oxidoreductase complex assembly factor 1)
- NDUFAF2 (NADH:ubiquinone oxidoreductase complex assembly factor 2)
- NDUFAF3 (NADH:ubiquinone oxidoreductase complex assembly factor 3)
- NDUFAF4 (NADH:ubiquinone oxidoreductase complex assembly factor 4)
- NDUFAF5 (NADH:ubiquinone oxidoreductase complex assembly factor 5)
- NDUFAF8 (NADH:ubiquinone oxidoreductase complex assembly factor 8)
- NDUFB10 (NADH:ubiquinone oxidoreductase subunit B10)
- NDUFB11 (NADH:ubiquinone oxidoreductase subunit B11)
- NDUFB3 (NADH:ubiquinone oxidoreductase subunit B3)
- NDUFB9 (NADH:ubiquinone oxidoreductase subunit B9)
- NDUFC2 (NADH:ubiquinone oxidoreductase subunit C2)
- NDUFS1 (NADH:ubiquinone oxidoreductase core subunit S1)
- NDUFS2 (NADH:ubiquinone oxidoreductase core subunit S2)
- NDUFS3 (NADH:ubiquinone oxidoreductase core subunit S3)
- NDUFS4 (NADH:ubiquinone oxidoreductase subunit S4)
- NDUFS6 (NADH:ubiquinone oxidoreductase subunit S6)
- NDUFS7 (NADH:ubiquinone oxidoreductase core subunit S7)
- NDUFS8 (NADH:ubiquinone oxidoreductase core subunit S8)
- NDUFV1 (NADH:ubiquinone oxidoreductase core subunit V1)
- NDUFV2 (NADH:ubiquinone oxidoreductase core subunit V2)
- NEUROD2 (neuronal differentiation 2)
- NEXMIF (neurite extension and migration factor)
- NTNG1 (netrin G1)
- NTRK2 (neurotrophic receptor tyrosine kinase 2)
- NUBPL (NUBP iron-sulfur cluster assembly factor, mitochondrial)
- OPHN1 (oligophrenin 1)
- PIGA (phosphatidylinositol glycan anchor biosynthesis class A)
- PIGP (phosphatidylinositol glycan anchor biosynthesis class P)
- POLA1 (DNA polymerase alpha 1, catalytic subunit)
- PPFIA3 (PPFI scaffold protein A3)
- PTPMT1 (protein tyrosine phosphatase mitochondrial 1)
- PUF60 (poly(U) binding splicing factor 60)
- RAB11B (RAB11B, member RAS oncogene family)
- RAI1 (retinoic acid induced 1)
- RARS1 (arginyl-tRNA synthetase 1)
- RNU2-2 (RNA, U2 small nuclear 2)
- RNU5B-1 (RNA, U5B small nuclear 1)
- RTL1 (retrotransposon Gag like 1)
- SEL1L (SEL1L adaptor subunit of SYVN1 ubiquitin ligase)
- SHANK3 (SH3 and multiple ankyrin repeat domains 3)
- SLC13A5 (solute carrier family 13 member 5)
- SLC25A1 (solute carrier family 25 member 1)
- SLC25A12 (solute carrier family 25 member 12)
- SMC1A (structural maintenance of chromosomes 1A)
- SPEN (spen family transcriptional repressor)
- SPTBN1 (spectrin beta, non-erythrocytic 1)
- ST3GAL3 (ST3 beta-galactoside alpha-2,3-sialyltransferase 3)
- SYT1 (synaptotagmin 1)
- TARS2 (threonyl-tRNA synthetase 2, mitochondrial)
- TBC1D23 (TBC1 domain family member 23)
- TIMMDC1 (translocase of inner mitochondrial membrane domain containing 1)
- TMEM126B (transmembrane protein 126B)
- TMEM163 (transmembrane protein 163)
- TRIM8 (tripartite motif containing 8)
- TWNK (twinkle mtDNA helicase)
- UBA5 (ubiquitin like modifier activating enzyme 5)
- UGGT1 (UDP-glucose glycoprotein glucosyltransferase 1)
- UGP2 (UDP-glucose pyrophosphorylase 2)
- UNC13A (unc-13 homolog A)
- WDR83OS (WD repeat domain 83 opposite strand)
- WSB2 (WD repeat and SOCS box containing 2)
- WWOX (WW domain containing oxidoreductase)
